Organism: Xenopus laevis
Source: Alliance of Genome Resources disease annotations
Evidence codes: IEA electronic annotation

Associated genes (1):
- prss12.L (serine protease 12 L homeolog): implicated via orthology, IEA based on PRSS12 (Hsa)

Disease: autosomal recessive intellectual developmental disorder 1
An autosomal recessive intellectual developmental disorder that has material basis in homozygous mutation in the gene encoding neurotrypsin (PRSS12) on chromosome 4q25.
Identifier: DOID:0081177
Synonyms: intellectual disability, autosomal recessive 1; mental retardation, autosomal recessive 1; MRT1
Parent terms: is a autosomal recessive intellectual developmental disorder
